PAICS
Homo sapiens, miEAA, miRTarBase mature

microRNAs (60):
- hsa-miR-10a-5p
- hsa-miR-10b-5p
- hsa-miR-1245a
- hsa-miR-1305
- hsa-miR-134-3p
- hsa-miR-1468-3p
- hsa-miR-19a-3p
- hsa-miR-19b-3p
- hsa-miR-212-5p
- hsa-miR-30a-5p
- hsa-miR-3130-3p
- hsa-miR-3189-3p
- hsa-miR-320a-3p
- hsa-miR-371a-5p
- hsa-miR-371b-5p
- hsa-miR-372-5p
- hsa-miR-373-5p
- hsa-miR-378a-5p
- hsa-miR-3977
- hsa-miR-4252
- hsa-miR-4311
- hsa-miR-4327
- hsa-miR-4438
- hsa-miR-4486
- hsa-miR-4649-5p
- hsa-miR-4686
- hsa-miR-4725-5p
- hsa-miR-4786-5p
- hsa-miR-4793-3p
- hsa-miR-500b-3p
- hsa-miR-505-3p
- hsa-miR-508-5p
- hsa-miR-548aj-5p
- hsa-miR-548aw
- hsa-miR-548f-5p
- hsa-miR-548g-5p
- hsa-miR-548x-5p
- hsa-miR-5701
- hsa-miR-607
- hsa-miR-616-5p
- hsa-miR-635
- hsa-miR-6512-3p
- hsa-miR-6513-3p
- hsa-miR-6516-3p
- hsa-miR-661
- hsa-miR-6720-5p
- hsa-miR-6729-5p
- hsa-miR-6774-5p
- hsa-miR-6790-3p
- hsa-miR-6807-5p
- hsa-miR-6821-3p
- hsa-miR-6849-3p
- hsa-miR-7114-5p
- hsa-miR-7151-3p
- hsa-miR-766-3p
- hsa-miR-769-5p
- hsa-miR-7703
- hsa-miR-8079
- hsa-miR-890
- hsa-miR-939-3p
